Bacillus sp. HIL-Y85/54728: curated Gene Ontology annotations
Source: UniProt-GOA
Evidence codes: IDA direct assay

antibiotic biosynthetic process (biological process, GO:0017000)
- mrsD (Mersacidin decarboxylase): involved in, IDA PMID:11844751

oxidoreductase activity (molecular function, GO:0016491)
- mrsD: enables, IDA PMID:11844751
